Organism: Homo sapiens
Source: singleCellBase
Tissue: Breast

Markers, PMID 29961579 (1):
CD19

Markers, PMID 29961579 (2):
CD19 PTPRC

Markers, PMID 32142650 (6):
- CR2 (complement C3d receptor 2)
- TVP23A (trans-golgi network vesicle protein 23 homolog A)
- CD19 (CD19 molecule)
- ICOSLG (inducible T cell costimulator ligand)
- CCL22 (C-C motif chemokine ligand 22)
- PTPRC (protein tyrosine phosphatase receptor type C)

Markers, PMID 32142650 (6):
DLGAPS CCNB2 CD19 CDCA2 PTPRC TROAP

Markers, PMID 32142650 (6):
CD19, IGFBP4, IL10, KCNG1, PAAT1, PTPRC

Markers, PMID 32142650 (6):
- CD19 (CD19 molecule)
- KDM6B (lysine demethylase 6B)
- PTPRC (protein tyrosine phosphatase receptor type C)
- RGS16 (regulator of G protein signaling 16)
- NR1D2 (nuclear receptor subfamily 1 group D member 2)
- USP36 (ubiquitin specific peptidase 36)

Markers, PMID 32142650 (6):
- CD19 (CD19 molecule)
- CD79B (CD79b molecule)
- FCMR (Fc mu receptor)
- IGHC
- LTB (lymphotoxin beta)
- PTPRC (protein tyrosine phosphatase receptor type C)

Markers, PMID 32142650 (6):
- CD19 (CD19 molecule)
- CHST12 (carbohydrate sulfotransferase 12)
- CXCL10 (C-X-C motif chemokine ligand 10)
- GZMB (granzyme B)
- PTPRC (protein tyrosine phosphatase receptor type C)
- SPOCK2 (SPARC (osteonectin), cwcv and kazal like domains proteoglycan 2)

Markers, PMID 32142650 (3):
CD19, INHBA CD14, PTPRC

Markers, PMID 32790115 (1):
MS4A1

Cell type: B cells, Breast
Subtypes: Cluster1; Cluster2; Cluster3; Cluster4; Cluster5; Cluster6; Cluster7
Papers: Single-Cell Map of Diverse Immune Phenotypes in the Breast Tumor Microenvironment | Complement Signals Determine Opposite Effects of B Cells in Chemotherapy-Induced Immunity | Stromal cell diversity associated with immune evasion in Human triple-negative breast cancer
